Bile Acid Synthesis Defect
Homo sapiens, Harmonizome dataset DisGeNET Gene-Disease Associations

Link: https://www.disgenet.org/browser/0/1/0/C1843116
Set type: disease
Association: gene-disease associations curated from genetic association studies
Measurement: genetic association by data aggregation from genome-wide association and other genetic association studies

Genes (7):
CYP7B1 ABCD3 AKR1D1 CYP7A1 ACOX2 HSD3B7 AMACR
